complement component 2 deficiency
Rattus norvegicus, Rat Genome Database disease ontology annotations

A complement deficiency that is characterized by recurrent bacterial infections, has material basis in autosomal recessive inheritance of mutation in the C2 gene.

Identifier: DOID:0060295
Synonyms: C2D; C2 DEFICIENCY
Parent terms: is a complement deficiency
Evidence codes: ISO sequence orthology

Genes annotated directly (2):
- Cfb (complement factor B): ISO from ClinVar PMID:20108004
- C2 (complement C2): ISO from OMIM; ISO from ClinVar PMID:1542325
